PMC3768199 F1
Homo sapiens, Enrichr library PFOCR Pathways 2023

Study: PMC3768199
Set type: genes read from a pathway figure of a published paper
Resource: https://pfocr.wikipathways.org/

Genes (9):
- KCNV1 (potassium voltage-gated channel modifier subfamily V member 1)
- CA3 (carbonic anhydrase 3)
- SIRT7 (sirtuin 7)
- RBM3 (RNA binding motif protein 3)
- USP2 (ubiquitin specific peptidase 2)
- PRKAB1 (protein kinase AMP-activated non-catalytic subunit beta 1)
- MTOR (mechanistic target of rapamycin kinase)
- PRKAA2 (protein kinase AMP-activated catalytic subunit alpha 2)
- RBM3-PS
